Organism: Homo sapiens
Source: DisGeNET, all sources
Class: Finding

Score 0.1 to 0.3 (12):
- BTD (biotinidase)
- GATM (glycine amidinotransferase)
- HLCS (holocarboxylase synthetase)
- PCCA (propionyl-CoA carboxylase subunit alpha)
- PCCB (propionyl-CoA carboxylase subunit beta)
- KMT2B (lysine methyltransferase 2B)
- MPC1 (mitochondrial pyruvate carrier 1)
- MCCC1 (methylcrotonyl-CoA carboxylase subunit 1)
- SLC25A19 (solute carrier family 25 member 19)
- MCCC2 (methylcrotonyl-CoA carboxylase subunit 2)
- FLAD1 (flavin adenine dinucleotide synthetase 1)
- NADK2 (NAD kinase 2, mitochondrial)

Disease: Organic aciduria
UMLS: C0241775
